HAUS5 (Homo sapiens): relations recorded in curated interaction databases

HAUS5 interacts with AMZ1 (BioGRID) [PMID 33961781]; ANAPC2 (BioGRID) [PMID 34079125]; ARHGAP27 (BioGRID) [PMID 26496610]; ATG7 (BioGRID) [PMID 33961781]; B4GALT2 (BioGRID) [PMID 33961781]; BAG2 (BioGRID) [PMID 33961781]; BCAR1 (BioGRID) [PMID 33001583]; BICD1 (BioGRID) [PMID 28718761]; BORCS6 (BioGRID) [PMID 34079125]; C6orf141 (IntAct/BioGRID) [PMID 28514442, 33961781]; C9orf163 (BioGRID) [PMID 33961781]; CCDC8 (BioGRID) [PMID 24711643]; CCNF (BioGRID) [PMID 36114006]; CDC16 (IntAct/BioGRID) [PMID 28514442, 33961781]; CEP120 (IntAct/BioGRID) [PMID 26638075]; CEP128 (IntAct/BioGRID) [PMID 26638075]; CEP162 (IntAct/BioGRID) [PMID 26638075]; CEP250 (BioGRID) [PMID 23443559]; CEP44 (IntAct/BioGRID) [PMID 26638075]; CEP63 (IntAct/BioGRID) [PMID 26638075]; CEP89 (IntAct/BioGRID) [PMID 26638075]; CFAP184 (BioGRID) [PMID 33961781]; CFTR (IntAct) [PMID 36012204]; CHCHD2 (BioGRID) [PMID 24981860]; CIB2 (BioGRID) [PMID 33961781].
HAUS5 interacts with CNKSR1 (IntAct/BioGRID) [PMID 28514442, 33961781]; CNTRL (IntAct/BioGRID) [PMID 26638075]; CRYBB3 (BioGRID) [PMID 33961781]; CRYL1 (IntAct/BioGRID) [PMID 28514442, 33961781]; D2HGDH (BioGRID) [PMID 33961781]; DCTN1 (BioGRID) [PMID 34079125]; DCTN2 (BioGRID) [PMID 34079125]; DHFR (BioGRID) [PMID 33961781]; DUSP16 (BioGRID) [PMID 33961781]; EEF1AKMT3 (BioGRID) [PMID 33961781]; EGLN3 (IntAct/BioGRID) [PMID 26972000]; ELMO3 (BioGRID) [PMID 33961781]; EML3 (BioGRID) [PMID 30723163]; ESR2 (BioGRID) [PMID 29509190]; EXOC4 (BioGRID) [PMID 24981860]; FAM167A (BioGRID) [PMID 33961781]; FBXL16 (BioGRID) [PMID 33961781]; FBXL9P (BioGRID) [PMID 33961781]; FKBP5 (BioGRID) [PMID 35271311]; FYCO1 (BioGRID) [PMID 33961781]; GSK3B (IntAct/BioGRID) [PMID 29568061]; H2BC26 (BioGRID) [PMID 24981860]; HAUS1 (IntAct/DIP/BioGRID) [PMID 19369198, 20360068, 24981860, 25173975, 33961781]; HAUS2 (IntAct/DIP/BioGRID) [PMID 19369198, 20360068, 23443559, 24981860, 25173975, 26496610 and 1 more]; HAUS3 (IntAct/DIP/BioGRID) [PMID 19369198, 24981860, 25173975, 33961781].
HAUS5 interacts with HAUS4 (IntAct/DIP/BioGRID) [PMID 19369198, 20360068, 24981860, 25173975, 33961781]; HAUS6 (IntAct/DIP/BioGRID) [PMID 19369198, 20360068, 24981860, 25173975, 33961781]; HAUS7 (IntAct/DIP/BioGRID) [PMID 19369198, 24981860, 25173975, 26186194, 28514442, 33961781]; HAUS8 (IntAct/DIP/BioGRID) [PMID 19369198, 24981860, 25173975, 33961781]; HOOK1 (BioGRID) [PMID 28718761]; HOOK3 (BioGRID) [PMID 28718761]; HSPA1L (BioGRID) [PMID 33961781]; HSPA8 (IntAct/BioGRID) [PMID 29568061]; HSPB8 (BioGRID) [PMID 33961781]; HTT (IntAct/BioGRID) [PMID 25959826]; IFI35 (BioGRID) [PMID 33961781]; IFT70B (BioGRID) [PMID 33961781]; IL17RA (IntAct/BioGRID) [PMID 28514442]; ILK (IntAct/BioGRID) [PMID 23455922]; IMMP1L (IntAct/BioGRID) [PMID 31617661]; INF2 (BioGRID) [PMID 33961781]; INSC (BioGRID) [PMID 33961781]; KIAA0753 (IntAct/BioGRID) [PMID 26638075]; KIF14 (BioGRID) [PMID 31586073]; KIF20A (BioGRID) [PMID 31586073]; KRT18 (BioGRID) [PMID 34079125]; KRT19 (BioGRID) [PMID 34079125]; KRT27 (BioGRID) [PMID 33961781]; KRT38 (BioGRID) [PMID 33961781]; KRT78 (BioGRID) [PMID 33961781].
HAUS5 interacts with KRT8 (BioGRID) [PMID 34079125]; LOXL4 (BioGRID) [PMID 33961781]; LRIF1 (IntAct/BioGRID) [PMID 26496610]; LURAP1 (BioGRID) [PMID 33961781]; MAGEA9 (BioGRID) [PMID 33961781]; MAGEA9B (BioGRID) [PMID 33961781]; MED4 (IntAct/BioGRID) [PMID 25281560]; MIB1 (BioGRID) [PMID 31462741]; MIF4GD (BioGRID) [PMID 33961781]; MKI67 (IntAct/BioGRID) [PMID 26949251]; NDC80 (BioGRID) [PMID 34079125]; NEDD9 (IntAct) [PMID 20360068]; NIN (IntAct/BioGRID) [PMID 26638075, 28718761]; NINL (IntAct/BioGRID) [PMID 26638075]; NPAS1 (BioGRID) [PMID 33961781]; NTRK1 (BioGRID) [PMID 25921289]; ODF2 (IntAct/BioGRID) [PMID 26638075]; OFD1 (IntAct/BioGRID) [PMID 26638075]; PCM1 (IntAct/BioGRID) [PMID 24981860, 26638075, 34079125]; PLEKHA4 (BioGRID) [PMID 31091453]; POC5 (IntAct/BioGRID) [PMID 26638075]; POLR2C (BioGRID) [PMID 34079125]; PPARD (BioGRID) [PMID 33961781]; PPP4R1L (BioGRID) [PMID 33961781]; PRKAG3 (BioGRID) [PMID 33961781].
HAUS5 interacts with PRKN (BioGRID) [PMID 35509820]; PRPS2 (BioGRID) [PMID 33961781]; PUDP (BioGRID) [PMID 33961781]; RAB5C (IntAct/BioGRID) [PMID 26496610]; RBM7 (DIP) [PMID 19369198]; RET (BioGRID) [PMID 24981860, 26638075, 34079125]; RFXANK (IntAct/BioGRID) [PMID 28514442, 33961781]; RGS2 (IntAct/BioGRID) [PMID 21900206]; RNF10 (BioGRID) [PMID 33961781]; S100A2 (BioGRID) [PMID 33961781]; SASS6 (IntAct/BioGRID) [PMID 26638075]; SF3B3 (BioGRID) [PMID 33961781]; SNX6 (BioGRID) [PMID 33961781]; SOHLH1 (BioGRID) [PMID 33961781]; SPICE1 (IntAct/BioGRID) [PMID 24981860, 26638075]; STK32C (BioGRID) [PMID 33961781]; SULT1C4 (BioGRID) [PMID 33961781]; SWSAP1 (BioGRID) [PMID 33961781]; SYCE3 (IntAct/BioGRID) [PMID 28514442, 33961781]; TFPT (BioGRID) [PMID 33961781]; TIGD5 (BioGRID) [PMID 33961781]; TIPARP (BioGRID) [PMID 35439318]; TMOD4 (IntAct/BioGRID) [PMID 28514442]; TRIM66 (BioGRID) [PMID 31753913]; TUBB (BioGRID) [PMID 33961781].
HAUS5 interacts with UBXN6 (BioGRID) [PMID 33961781]; USP28 (BioGRID) [PMID 33961781]; USP43 (IntAct/BioGRID) [PMID 26496610]; VCL (BioGRID) [PMID 34079125]; WHAMMP3 (BioGRID) [PMID 33961781]; XPO1 (BioGRID) [PMID 26673895]; YAE1 (IntAct/BioGRID) [PMID 21900206]; YBX3 (DIP) [PMID 19369198]; ZHX1-C8orf76 (BioGRID) [PMID 33961781]; ZRANB1 (BioGRID) [PMID 33853758, 35944360].
HAUS5 is in a complex with HAUS1 (IntAct/CORUM) [PMID 14681455, 19427217, 30044976]; HAUS2 (IntAct/CORUM) [PMID 14681455, 19427217, 30044976]; HAUS3 (IntAct/CORUM) [PMID 14681455, 19427217, 30044976]; HAUS4 (IntAct) [PMID 14681455, 19427217, 30044976]; HAUS6 (IntAct/CORUM) [PMID 14681455, 19427217, 30044976]; HAUS7 (IntAct/CORUM) [PMID 14681455, 19427217, 30044976]; HAUS8 (IntAct/CORUM) [PMID 14681455, 19427217, 30044976].